microtubule cytoskeleton organization involved in mitosis
Homo sapiens, miEAA, miRPathDB GO Biological process mature

microRNAs (14):
hsa-miR-186-5p, hsa-miR-222-3p, hsa-miR-31-3p, hsa-miR-92a-3p, hsa-miR-221-3p, hsa-miR-193b-3p, hsa-miR-149-5p, hsa-miR-34a-5p, hsa-miR-215-5p, hsa-miR-324-3p, hsa-miR-744-5p, hsa-miR-212-3p, hsa-miR-324-5p, hsa-miR-615-3p
